regulation of ATP metabolic process
Bos taurus, Gene Ontology annotations

Any process that modulates the frequency, rate or extent of ATP metabolic process.

Identifier: GO:1903578
Synonyms: regulation of ATP metabolism
Parent terms: is a regulation of purine nucleotide metabolic process
Regulates: regulates ATP metabolic process
Child terms with annotated genes: regulation of glycolytic process (24); negative regulation of ATP metabolic process (12); positive regulation of ATP metabolic process (6); regulation of ATP biosynthetic process (5)
Aspect: biological process
Evidence codes: IEA electronic annotation

Genes annotated directly (1):
- DNM1L (dynamin 1 like): involved in, IEA

Further genes annotated to more specific terms (29):
- ACTN3 (actinin alpha 3)
- ARL2 (ADP ribosylation factor like GTPase 2)
- ATP5IF1 (ATP synthase inhibitory factor subunit 1)
- ATPSCKMT (ATP synthase c subunit lysine N-methyltransferase)
- EIF6 (eukaryotic translation initiation factor 6)
- EP300 (E1A binding protein p300)
- FBP1 (fructose-bisphosphatase 1)
- FLCN (folliculin)
- HIF1A (hypoxia inducible factor 1 subunit alpha)
- IGF1 (insulin like growth factor 1)
- JMJD8 (jumonji domain containing 8)
- MLXIPL (MLX interacting protein like)
- NCOR1 (nuclear receptor corepressor 1)
- OGT (O-linked N-acetylglucosamine (GlcNAc) transferase)
- PFKFB1 (6-phosphofructo-2-kinase/fructose-2,6-biphosphatase 1)
- PID1 (phosphotyrosine interaction domain containing 1)
- PPP2CA (protein phosphatase 2 catalytic subunit alpha)
- PRKACA (protein kinase cAMP-activated catalytic subunit alpha)
- PRKAG1 (protein kinase AMP-activated non-catalytic subunit gamma 1)
- PRKAG2 (protein kinase AMP-activated non-catalytic subunit gamma 2)
- PRKAG3 (protein kinase AMP-activated non-catalytic subunit gamma 3)
- PRXL2C (peroxiredoxin like 2C)
- SIRT6 (sirtuin 6)
- SLC2A6 (solute carrier family 2 member 6)
- SPHK2 (sphingosine kinase 2)
- SRC (SRC proto-oncogene, non-receptor tyrosine kinase)
- TIGAR (TP53 induced glycolysis regulatory phosphatase)
- TRIM63 (tripartite motif containing 63)
- VCP (valosin containing protein)
